Organism: Candida albicans SC5314
Source: Gene Ontology annotations
Aspect: molecular function
Evidence codes: IBA biological aspect of ancestor

Genes annotated directly (2):
- CAALFM_C113330CA: enables, IBA
- SPE3: enables, IBA

GO term: spermidine synthase activity
Catalysis of the reaction: S-adenosylmethioninamine + putrescine = 5'-methylthioadenosine + spermidine.
Identifier: GO:0004766
Parent terms: is a transferase activity, transferring alkyl or aryl (other than methyl) groups
